Structure: ansiform lobule crus II
Species: Mus musculus
Database: Alliance of Genome Resources curated wild-type expression
Identifier: EMAPA:37399
Parent terms: part of ansiform lobule
Aspect: anatomical structure

Genes expressed here (3):
- Aldoc (aldolase C, fructose-bisphosphate): (TS28, immunohistochemistry) PMID:23780826
- Acp2 (acid phosphatase 2, lysosomal): (TS28, immunohistochemistry) PMID:23780826
- Pcdh10 (protocadherin 10): (TS28, knock-in reporter) PMID:28542916; (TS28, knock-in reporter) PMID:31891184
